GO term: negative regulation of endoplasmic reticulum stress-induced eIF2 alpha phosphorylation
Species: Gallus gallus
Database: Gene Ontology annotations
Description: Any process that stops, prevents or reduces the frequency, rate or extent of endoplasmic reticulum stress-induced eiF2alpha phosphorylation.
Identifier: GO:1903912
Synonyms: down regulation of eiF2alpha phosphorylation in response to endoplasmic reticulum stress; down regulation of eiF2alpha phosphorylation in response to ER stress; down regulation of regulation of translation initiation by eiF2alpha phosphorylation in response to endoplasmic reticulum stress; down-regulation of eiF2alpha phosphorylation in response to endoplasmic reticulum stress; down-regulation of eiF2alpha phosphorylation in response to ER stress; down-regulation of regulation of translation initiation by eiF2alpha phosphorylation in response to endoplasmic reticulum stress
Parent terms: is a negative regulation of protein phosphorylation; is a regulation of translational initiation
Regulates: negatively regulates eiF2alpha phosphorylation in response to endoplasmic reticulum stress
Aspect: biological process
Evidence codes: ISS sequence or structural similarity

Genes annotated directly (1):
- DNAJC3 (DnaJ heat shock protein family (Hsp40) member C3): involved in, ISS
